# import into cell

Organism: Sus scrofa
Source: Gene Ontology annotations
Aspect: biological process
Further genes annotated only to more specific terms: 390
Evidence codes: IEA electronic annotation

The directed movement of some substance from outside of a cell into a cell. This may occur via transport across the plasma membrane or via endocytosis.

Genes annotated directly (1):
- TREM2 (triggering receptor expressed on myeloid cells 2): involved in, IEA

Identifier: GO:0098657
Parent terms: is a transport
Child terms with annotated genes: neurotransmitter uptake (15); endocytosis (252); long-chain fatty acid import into cell (8); vitamin A import into cell (1); import across plasma membrane (122)
